# Stevens-Johnson Syndrome

Organism: Homo sapiens
Source: Enrichr library PhenGenI Association 2021
Set type: genes mapped to variants associated with a trait
Resource: https://www.ncbi.nlm.nih.gov/gap/phegeni

Genes (22):
ADAM22, ATP6V1G2-DDX39B, DDX39B, HCG22, HCN4, HLA-C, HSPE1P1, IKZF1, LINC01149, MAFB, MRPS21P8, MUC22, POU5F1, PSORS1C1, PSORS1C3, REC114, RPL34P29, SLC22A23, SNORD117, SPMIP7, TCF19, UMAD1
